# segment specification (GO:0007379)

Organism: Drosophila melanogaster
Source: FlyEnrichr library GO Biological Process GeneRIF Predicted zscore
Set type: genes predicted for the term from their co-expression with genes already linked to it

Genes (65):
CtBP, Inx2, Utx, Su(H), mav, Grip75, Cep135, Kdm4A, wg, Dcp-1, Doc2, Inx3, Septin5, wls, nkd, MRG15, Dlish, glo, sala, D, Lac, pbl, HDAC1, alpha-Cat, robo2,
smo, M1BP, Brd, kuk, tgo, net, spo, rump, trn, Doc1, shg, ed, noc, Su(var)3-9, danr, borr, Drice, bou, neur, hpo, CycC, HnRNP-K, MED24, dan, Cbp80,
Delta, exd, Hel25E, FRG1, gammaTub23C, aph-1, Snr1, ci, Ctps, pzg, Ref1, pnut, Doc3, Cdc6, ogre
